Disease: immunodeficiency 63
Species: Homo sapiens
Database: Alliance of Genome Resources disease annotations
Description: A T cell and NK cell immunodeficiency characterized by increased numbers but impaired differentiation of NK cells, T cell abnormalities, recurrent infections, and abnormal immune pathway activation resulting in lymphoid proliferation, dermatitis, enteropathy, and hypergammaglobulinemia that has material basis in homozygous or compound heterozygous mutation in the IL2RB gene on chromosome 22q12.3.
Identifier: DOID:0111997
Synonyms: CD122 deficiency; IL2RB deficiency; IL2RB-RELATED CONDITION; IMD63; Immunodeficiency 63 with Lymphoproliferation and Autoimmunity; interleukin 2 receptor, beta, deficiency of
Parent terms: is a autosomal recessive disease; is a T cell and NK cell immunodeficiency
Evidence codes: IAGP association of genotype and phenotype

Associated genes (1):
- IL2RB (interleukin 2 receptor subunit beta): implicated, IAGP
